# ascus membrane

Organism: Candidozyma auris
Source: Gene Ontology annotations
Aspect: cellular component
Evidence codes: IEA electronic annotation

A double layer of lipid molecules that surrounds an ascus, a capsule containing the sexual spores in some fungi.

Genes annotated directly (1):
- B9J08_000071: located in, IEA

Identifier: GO:0036362
Parent terms: is a membrane
